Organism: Homo sapiens
Source: miEAA, miRTarBase mature

microRNAs (55):
- hsa-let-7e-5p
- hsa-miR-103a-3p
- hsa-miR-106b-5p
- hsa-miR-107
- hsa-miR-1238-3p
- hsa-miR-1277-5p
- hsa-miR-147a
- hsa-miR-15a-5p
- hsa-miR-15b-5p
- hsa-miR-16-5p
- hsa-miR-190a-3p
- hsa-miR-195-5p
- hsa-miR-202-5p
- hsa-miR-210-3p
- hsa-miR-223-5p
- hsa-miR-3124-3p
- hsa-miR-3163
- hsa-miR-3202
- hsa-miR-337-3p
- hsa-miR-3685
- hsa-miR-3688-3p
- hsa-miR-384
- hsa-miR-424-5p
- hsa-miR-4533
- hsa-miR-455-5p
- hsa-miR-4802-5p
- hsa-miR-497-5p
- hsa-miR-5011-5p
- hsa-miR-505-5p
- hsa-miR-548e-5p
- hsa-miR-550b-3p
- hsa-miR-552-3p
- hsa-miR-568
- hsa-miR-5683
- hsa-miR-5701
- hsa-miR-574-5p
- hsa-miR-581
- hsa-miR-587
- hsa-miR-6511a-3p
- hsa-miR-6511b-3p
- hsa-miR-6514-5p
- hsa-miR-670-3p
- hsa-miR-6780a-3p
- hsa-miR-6784-3p
- hsa-miR-6796-3p
- hsa-miR-6818-5p
- hsa-miR-6838-5p
- hsa-miR-6845-3p
- hsa-miR-6862-3p
- hsa-miR-6867-5p
- hsa-miR-6881-3p
- hsa-miR-7111-3p
- hsa-miR-8076
- hsa-miR-877-3p
- hsa-miR-885-5p

microRNA set: RUNX1T1
